# bladder calculus

Organism: Rattus norvegicus
Source: Rat Genome Database disease ontology annotations
Evidence codes: ISO sequence orthology

Stones in the URINARY BLADDER; also known as vesical calculi, bladder stones, or cystoliths.

Genes annotated directly (1):
- Ahr (aryl hydrocarbon receptor): ISO from CTD PMID:22232670

Identifier: DOID:11355
Synonyms: bladder calculi; Bladder Stone; bladder stones; Calculi of Urinary Bladder; Cystolith; Cystoliths
Parent terms: is a bladder disease; is a lower urinary tract calculus
